# trans-golgi network

Organism: Homo sapiens
Source: Harmonizome dataset GO Cellular Component Annotations
Set type: cellular component
Association: gene-cellular component associations from curated gene annotations
Measurement: association by literature curation

The network of interconnected tubular and cisternal structures located within the Golgi apparatus on the side distal to the endoplasmic reticulum, from which secretory vesicles emerge. The trans-Golgi network is important in the later stages of protein secretion where it is thought to play a key role in the sorting and targeting of secreted proteins to the correct destination. (Gene Ontology, GO_0005802)

Genes (126):
AP4B1 AP4M1 AQP2 ARAP1 ARFGEF1 ARFGEF2 ARFGEF3 ARFRP1 ARL1 ATG9A ATP2C1 ATP7A ATP7B ATP9A ATP9B ATXN2 AZIN2 BACE1 BECN1 BICD1 BIRC6 CA4 CBY1 CDH1 CHAC1
CHID1 CHST2 CHST4 CIMAP3 CLASP2 CLIP3 CLN3 CLTB CLTCL1 CLVS1 CLVS2 CNST CRHR1 CYTH1 CYTH2 CYTH3 CYTH4 DENND5A DPY30 ECPAS ELAPOR1 FBXO8 FLNA FURIN GBF1
GCC2 GCNT1 GGA2 GGA3 GOLGA1 GOLGA4 GOLPH3 GPER1 GSAP IGF2R INPP5K IQSEC1 IQSEC2 IQSEC3 KLHL20 LAP3 LRRK2 MARCHF4 MARCHF9 MICALL1 MLANA MON2 MYO18A NBEA NMNAT2
OCRL OPTN PCSK1N PHETA1 PHETA2 PLEKHA8 POSTN PRKD1 PSD PSD2 PSD3 PSD4 RAB10 RAB11A RAB13 RAB21 RAB29 RAB30 RAB32 RAB38 RAB6A RAB7B RAC1 RBFOX1 RGS20
SCAMP1 SCOC SLC24A5 SLC9A7 SMPD4 SNAP25 SNX9 SOD3 SORL1 STX10 STX16 STX4 STX6 STX8 SYS1 SYT17 TAS2R16 TGFBI TGOLN2 TJAP1 VAMP2 VAMP4 VAMP5 VAMP7 WIPI1
YIPF6

Link: http://amigo.geneontology.org/amigo/term/GO:0005802
